Organism: Homo sapiens
Source: DisGeNET, all sources
Class: Disease or Syndrome; Congenital Abnormality

Score 0.3 or more (1):
TRIM32

Score 0.1 to 0.3 (1):
- ASTN2 (astrotactin 2)

Score below 0.1, mostly text-mined (4):
UBE2K, TNF, FKRP, DTNBP1

Disease: Limb-girdle muscular dystrophy type 2H
UMLS: C0270968
